RGR
Homo sapiens, miEAA, miRTarBase mature

microRNAs (11):
hsa-miR-1245b-3p, hsa-miR-421, hsa-miR-4709-5p, hsa-miR-3133, hsa-miR-424-3p, hsa-miR-1261, hsa-miR-5683, hsa-miR-6884-3p, hsa-miR-7151-5p, hsa-miR-186-5p, hsa-miR-509-3p
